Kinase: FLT1 (fms related receptor tyrosine kinase 1)
Organism: Homo sapiens
Source: KEA3, PhosphoSitePlus 2021 library
Content: substrates from PhosphoSitePlus

Substrates (1):
- FLT1 (fms related receptor tyrosine kinase 1)
